# GO0010165 response to x ray

Organism: Mus musculus
Source: miEAA, miRWalk GO mature

microRNAs (8):
- mmu-miR-92a-3p
- mmu-let-7b-5p
- mmu-miR-19b-3p
- mmu-miR-30e-5p
- mmu-miR-203-3p
- mmu-miR-26a-5p
- mmu-miR-425-5p
- mmu-miR-155-5p
